Organism: Arabidopsis thaliana
Source: Gene Ontology annotations
Aspect: molecular function
Evidence codes: IDA direct assay; IPI physical interaction

Genes annotated directly (2):
- PNP-A (plant natriuretic peptide A): enables, IPI with AT1G33612 PMID:26945740
- XIP1 (Leucine-rich repeat transmembrane protein kinase family protein): enables, IDA PMID:31056646

GO term: peptide hormone receptor binding
Binding to a receptor for a peptide hormone.
Identifier: GO:0051428
Synonyms: polypeptide hormone receptor binding
Parent terms: is a hormone receptor binding
